Transcription factor: HOXD4 (homeobox D4)
Species: Homo sapiens
Database: ChEA3 tissue library, ovary
Content: genes co-expressed with the factor in samples of this tissue

Co-expressed genes (300):
HOXD9, LBH, HOXD8, AC009336.19, DNAJC5G, KLK10, UBE2Q1, PTGS1, MOCS1, TRIM54, RP11-388K12.3, LRIG1, HOXD1, HHEX, HMX1, AHCYP5, HOXD3, KCNN3, RGS10, EYA2, PYGO2, RP11-811I15.1, HDGF, RPL22L1, METTL25B,
HS6ST1, CORT, AC092569.2, PTP4A1P4, RP11-14I2.2, CTB-147C22.3, HOXD11, CKS1BP7, MROH5, ARHGEF2, OGT, ZDHHC23, CENPVL1, RP11-141O19.1, PRAMEF26, CTD-2206G10.2, XXBAC-BPG34I8.3, SOX17, AQP5, OR7E102P, AC104532.2, CSH1, BTBD6, KCTD1, AFAP1L2,
RAB11FIP1, NEMP2, CXCL16, OR7E87P, MBOAT1, CDCA4, ANXA11, ST6GALNAC1, PDCL2P2, VMA22, DIDO1, FNTA, LMO4, ZNF503, AC234582.2, OAF, TUBB8P10, RP3-431P23.2, ADAR, HID1, RP11-616K6.1, MEOX1, GPRC5B, ITPKB, TIE1,
FJX1, RPEP6, CBLC, PEAR1, TLE1, RPL3P4, RAI2, AC073069.2, SH2D4B, MTCH1, PRKCI, C2orf66, FAM166AP4, MAF1, TGM2, MRPL24, FTH1P15, BEND3, RP11-115N12.1, MRPL15, VTCN1, TRIM8, PYCR3, ECSCR, PPP1R14A,
FUCA1P1, CIAPIN1P, KCTD12, DAP3, HSF1, GAS6, NTSR1, ZNF747, TREX2, MCM5, MRPS16, XXBAC-BPG248L24.10, GRK1, MCM2, EPHB3, PRAMEF9, PUF60, RP11-529F4.1, LSM14B, MAGEF1, DDX17, CREBZF, EHD4, TP53, PI4KB,
NLRP2, CDC42EP4, C8orf82, ZNF664, SSBP3, H4C13, KLK6, ESRP1, S100A1, P2RY1, BRF2, BCAT1, ANKRD6, AMD1P1, GTF3A, KRTAP4-16, SNX18P25, KCNG1, CDH4, LDB1, RP11-863K10.4, ELOCP21, AC092162.2, RP11-849F2.10, PRCC,
SUPT7L, UQCRB, EIF4EBP1, SPATA25, HMGN2P3, ENSAP2, ZNF623, TRIM27, CYC1, PMVK, DMAC1, PRRX2, ALDH5A1, RP11-673C5.1, MAGEA11, LTAP1, CCDC92B, RP13-444K19.1, PSMD2, CDK2AP1, PCDH8, LRRC20, HOXD13, ARHGEF17, GRIA2,
PTGR3, EHMT2, TMEM108, PEA15, ZNF594, WNT5B, KLK11, DENND11, RP11-697N18.1, SLC25A12, INPPL1, ENSA, GOLGA2P8, EIF3D, RTL10, MAGEE1, CTD-3074O7.11, RP11-536C10.17, SPRY3, ADAMTSL1, LAYN, FNBP1, ASH2L, RBM12B, RP4-663N10.3,
VASN, PDZD2, KLK14, RPL10A, EIF4A1, POLDIP2, NT5DC2, ALPL, FLAD1, NCAPD2, EPHX4, APLN, RGMB, USP17L9P, MCCD1, ENTREP3, P2RY2, AC138647.1, ARMC5, NSD3, SUSD5, RP11-216F5.1, ME3, ARX, MYBBP1A,
GRM4, THOC3, RP11-350E12.4, FOXD4, DOK7, CLBA1, KRABD3, SUMO2P18, TMEM132E, RP11-572H4.1, RPS26P49, LTB, ACAD9, FPGS, ANKS6, FTCDNL1, ZSCAN31, KLK5, RAPGEF3, EEF1D, NUDT14, ASH1L, RP11-466G12.2, RP11-293B20.2, BSNDP2,
RP11-793H4.1, RP11-508N12.3, SMTN, LPAR3, H3C6, RP11-239C9.1, FMNL3, CRB2, PDCL3P5, TIGD5, UNC93A, TAS2R20, FADD, ESM1, TSHZ3, STARD7, MMP14, ZNF574, H2BC6, PITX2, CCDC9B, TGM7, KLK13, CTNNA2, RP4-682C21.2,
SEMA3G, PARL, HEY2, PGRMC1, DCST2, ZNF572, FOXP4, G0S2, KCNMA1, KRTAP2-3, SHARPIN, OR2B7P, RNF150, CMTM6, INTS5, INTS3, RRS1, PTP4A3, OOEP, PCDHB9, CCDC93, UQCRBP2, H4C6, GLYR1, RPL37A
